# SRX3177

Organism: Homo sapiens
Source: Probes & Drugs

Targets (6):
- CDK4 (cyclin dependent kinase 4): biochemical pActivity 8.6
- CDK6 (cyclin dependent kinase 6): biochemical pActivity 8.48
- BRD4 (bromodomain containing 4): biochemical pActivity 7.26
- PIK3CB (phosphatidylinositol-4,5-bisphosphate 3-kinase catalytic subunit beta): biochemical pActivity 7.05
- CDK9 (cyclin dependent kinase 9): biochemical pActivity 8.7
- PIK3CA (phosphatidylinositol-4,5-bisphosphate 3-kinase catalytic subunit alpha): biochemical pActivity 7.05
